# hereditary spastic paraplegia 87

Organism: Saccharomyces cerevisiae S288C
Source: Alliance of Genome Resources disease annotations
Evidence codes: IEA electronic annotation

A hereditary spastic paraplegia characterized by infantile or early childhood onset of lower limb spasticity that has material basis in homozygous or compound heterozygous mutation in the TMEM63C gene on chromosome 14q24.3.

Associated genes (1):
- CSC1 (Csc1p): implicated via orthology, IEA based on TMEM63C (Hsa)

Identifier: DOID:0070456
Synonyms: autosomal recessive spastic paraplegia 87; SPG87
Parent terms: is a autosomal recessive disease; is a hereditary spastic paraplegia
